Organism: Homo sapiens
Source: Harmonizome dataset DisGeNET Gene-Disease Associations
Set type: disease
Association: gene-disease associations curated from genetic association studies
Measurement: genetic association by data aggregation from genome-wide association and other genetic association studies

Genes (108):
MAPK1, MMP8, SERPINB3, VSX1, IL31, CD58, VEGFA, HLA-C, FLG, IFNG, CYP1A1, EPHB2, IL25, CLDN1, CCN2, HSD17B10, IGFBP6, DEFB1, CXCL14, GSR, AGO2, CYP1B1, IL10, IL18, LCN2,
CCR4, PSMD12, ALOX15, TXNRD1, TLR4, TLR8, FABP4, GRK2, OPRM1, HLA-DMA, HSPB1, HMOX1, MMP10, KRT10, GSS, PI3, G6PD, S100A8, CCL27, IGFBP2, CCL2, GSTP1, CASP8, CD27, HSP90AA1,
SLC26A3, CD86, KRT2, IL23A, IL6, MYDGF, NQO1, ING1, FN1, TNFSF9, HDAC4, CCN6, SERPINB4, CASP1, AKR1C2, OSM, BCL2, CCR1, SLC7A11, SOD3, AKR1B10, CTSB, FTH1, GCLC, CSF2,
SAA1, CD44, UGT1A6, TRPA1, STOML2, SOD1, DDIT3, MLANA, PRDX6, NQO2, IL4, IL9, DUSP1, TXN, TSLP, GLB1, KRT4, NRG1, CRHR1, IL1A, AHR, MRGPRX2, TPSAB1, TNF, KIF2C,
CD70, CXCR3, HPD, IL37, PIR, IL1B, UGT1A1, CTSS

Gene set: Contact Dermatitis
Link: https://www.disgenet.org/browser/0/1/0/C0011616
